Transcription factor: HIVEP3 (HIVEP zinc finger 3)
Species: Homo sapiens
Database: ChEA3 tissue library, colon
Content: genes co-expressed with the factor in samples of this tissue

Co-expressed genes (300):
SERPINB9, TTYH2, PDLIM1P4, CH17-8C20.5, JARID2, KDM6B, GRK3, CBL, CCL3L1, ZNF331, PLAUR, GPR183, GPR132, NFKB1, RP11-34E5.4, CIITA, KLF3P1, ADGRE4P, NR4A2, LIPN, PHACTR1, MPEG1, CLEC4F, RP11-848G14.5, AC010733.5,
CD83, NR4A3, HLA-DRB4, C17orf107, RUNX3, ADA2, MS4A14, FCER1A, CCL22, PFKFB3, NLRP3, ARL4C, IL1B, ICOSLG, SH2B3, PSMD8P1, RAPGEF1, CD80, PRDM1, FCGR2C, OR52J1P, GATAD2B, CCR5, HLA-DMA, C5orf58,
PDE4A, NANOGP4, RP11-254B13.4, RP11-925D8.3, SFMBT2, NONOP2, MTCYBP3, MTCYBP23, CNGA4, TRERF1, OR2T7, EGR2, HLA-DOA, EMILIN2, CYSLTR2, NAP1L4P1, ETV3, MRPL37P1, CD300LB, FAM180B, RP11-460E7.8, FGD2, NAMPTP1, HIVEP2, CCDC88A,
SAMHD1, TLR6, RPL32P1, TET2, RP11-470B22.1, QRSL1P3, MTRNR2L11, MTND5P32, ASTL, MTCO1P1, HLA-DPB1, CCL3L3, TASL, SLC25A44, HLA-DRA, REL, CYRIA, RUBCN, ZEB2, NDEL1, LCP2, FLT3, HLA-DRB9, RP11-638I2.10, TTC21A,
NCOA3, CD86, CACNA2D3, CD33, HLA-DQB1, CREB5, RP11-153M7.3, BTN2A2, CHST11, RP11-12A2.1, SLC2A6, PGAM1P7, EIF4E1B, KLHL6, DOCK10, RCBTB2P1, ZNF415P1, OLR1, SIPA1L1, CD72, ADGRE2, SPC25, DSE, SSX5, IL10RA,
HLA-DQA1, TEX13B, AOAH, CAP2P1, CASS4, AC079325.6, RP13-228J13.8, AC009299.4, CLEC7A, CRLF2, RASGEF1B, PSTPIP2, ATXN7, C5AR1, NFATC2, DCDC1, DNAJC19P5, FCGR2B, RP11-468E2.4, MTCO1P4, IFI30, BEST1, DOCK2, OR5B21, KCTD9P1,
DISC1, ELMO1, TP53BP2, RP11-404O13.4, SPIN2A, C9orf72, CD300E, LY9, NCKAP1L, TDRD6, CD101, PHACTR2P1, WNK1, SCIMP, SCN4B, ZNF385A, STK4, OR2B11, OR7E100P, USP36, RP11-95M15.2, RP11-507K12.1, TXNDC8, ZNF516, PIK3R5,
LILRA1, SIGLEC10, KRTAP4-2, GABRP, ARHGEF6, TTLL9, WDFY4, INPP4A, IGSF6, EIF4EP1, AL137860.1, NAMPT, SMCR8, SLC15A3, CREBBP, TLR2, NUCLEOLINP2, CD1C, OR7E94P, RPS26P21, PIP4K2A, SPEM1, MTATP6P17, IL36B, HIVEP1,
RP11-1109M24.13, ERVW-2, GLA, ATP11A, MTND4P22, OR4A14P, CTB-83J4.3, C10orf53, RP13-128O4.3, SLED1, MTF1, ATP8B4, SLC24A4, SLC25A19, IRAK2, MRTFA, PRR30, LRRC18, OR2AT4, RFX7, ST8SIA4, MTATP6P22, DAPP1, DENND4A, NME8,
ST3GAL5, BCL6, ETV6, CYP2A7P1, PRMT2IP, MOB3A, KLHL2, EDEM1, OR2T34, RCVRN, AC013264.1, E2F4P1, CXCR4, GPR84, USP17L6P, RP11-10L12.2, IGHEP2, GCNT1P3, RPL5P21, RPS2P44, C4orf36, RP11-456P18.2, GSG1, NIN, GAB2,
IL9RP2, MOSPD2, RP11-674I16.1, RELT, RPGRIP1, AC005255.6, ARID1A, TAF9BP1, CRIPTOP6, NOTCH2, TVP23A, MTCO1P9, TNFSF14, RP11-153M7.1, SDR42E1P5, DOCK8, SLC43A3, CYP2F1, MTND1P5, MYO9B, LILRB1, RP5-1041C10.3, GAB3, ZNF609, RP11-191A15.4,
CHIA, AHR, AF111168.1, IL1A, GS1-600G8.4, OR7E136P, IL20, CDH23, OR4F13P, PLA2G7, KCTD9P3, MTCO3P35, BHLHE40, ZMIZ1, U82671.8, TNFRSF1B, CD4, MTATP6P14, CCR7, PRMT9, NINJ1, ARRDC5, YBX1P8, MAGEC3, NDUFB4P11
